CCPG1 (Homo sapiens): relations recorded in curated interaction databases

CCPG1 interacts with ADAM21 (IntAct/BioGRID) [PMID 28514442, 33961781]; ADPGK (IntAct/BioGRID) [PMID 28514442, 33961781]; AGR2 (BioGRID) [PMID 30575818]; ATG101 (BioGRID) [PMID 35271311]; ATP2A1 (BioGRID) [PMID 34079125]; BCAS2 (BIND) [PMID 15694360]; CALCOCO2 (BioGRID) [PMID 33545068]; CHRNA4 (BioGRID) [PMID 33961781]; CHRNA9 (IntAct/BioGRID) [PMID 26186194, 28514442, 33961781]; CHRND (IntAct/BioGRID) [PMID 28514442]; CHST5 (BioGRID) [PMID 33961781]; CHST6 (IntAct/BioGRID) [PMID 28514442, 33961781]; CHSY3 (IntAct/BioGRID) [PMID 28514442]; CKAP4 (BioGRID) [PMID 34079125]; CLEC12B (BioGRID) [PMID 33961781]; CLEC1A (IntAct/BioGRID) [PMID 26186194, 28514442]; CLEC4E (BioGRID) [PMID 34709727]; COPS5 (BIND/IntAct/BioGRID) [PMID 15604093, 21145461]; CST11 (BioGRID) [PMID 33961781]; DNAJC1 (BioGRID) [PMID 33957083]; DNAJC16 (BioGRID) [PMID 33957083]; DNAJC25 (BioGRID) [PMID 33957083]; DPM2 (BioGRID) [PMID 33961781]; DUOXA2 (BioGRID) [PMID 33961781]; ECEL1 (BioGRID) [PMID 33961781].
CCPG1 interacts with EGFL8 (IntAct/BioGRID) [PMID 26186194, 28514442]; EGFR (BioGRID) [PMID 35384245]; FHOD1 (BIND) [PMID 15604093]; GABARAP (BioGRID) [PMID 25126726, 31006538]; GABARAPL1 (BioGRID) [PMID 31006538]; GABARAPL2 (BioGRID) [PMID 31006538]; GABRD (IntAct/BioGRID) [PMID 28514442, 33961781]; GABRE (IntAct/BioGRID) [PMID 26186194, 28514442, 33961781]; GRIA3 (IntAct/BioGRID) [PMID 28514442, 33961781]; HFE (BioGRID) [PMID 33961781]; HPN (BioGRID) [PMID 33961781]; HSD17B11 (BioGRID) [PMID 34079125]; IL22RA1 (BioGRID) [PMID 33961781]; IL9R (IntAct/BioGRID) [PMID 26186194, 28514442]; INSR (IntAct/BioGRID) [PMID 35384245]; KCNK16 (IntAct/BioGRID) [PMID 26186194, 28514442, 33961781]; LLCFC1 (BioGRID) [PMID 33961781]; LRRC59 (BioGRID) [PMID 34079125]; MAN1A1 (BioGRID) [PMID 33961781]; MANSC1 (IntAct/BioGRID) [PMID 28514442, 33961781]; MAP1LC3A (IntAct/BioGRID) [PMID 31006538, 35044719]; MAP1LC3B (IntAct/BioGRID) [PMID 33545068, 35044719]; MAP1LC3C (BioGRID) [PMID 31006538]; MEN1 (BioGRID) [PMID 35850772]; MPG (BIND) [PMID 14761960].
CCPG1 interacts with MPPE1 (IntAct/BioGRID) [PMID 28514442, 33961781]; NBR1 (BioGRID) [PMID 33545068]; NCEH1 (IntAct/BioGRID) [PMID 28514442, 33961781]; NTRK3 (IntAct/BioGRID) [PMID 35384245]; OR13J1 (BioGRID) [PMID 33961781]; OR2S2 (IntAct/BioGRID) [PMID 26186194, 28514442]; OR5C1 (BioGRID) [PMID 33961781]; PKD2L2 (IntAct/BioGRID) [PMID 28514442, 33961781]; PLA2G12B (IntAct/BioGRID) [PMID 26186194, 28514442]; PRMT2 (BIND) [PMID 12039952]; PRNP (BioGRID) [PMID 36543142]; PTCH1 (BioGRID) [PMID 26186194]; PTH1R (IntAct/BioGRID) [PMID 26186194, 28514442]; RANBP9 (BIND) [PMID 15604093]; RB1CC1 (BioGRID) [PMID 34226595]; RIGI (BioGRID) [PMID 32513696]; RPN1 (BioGRID) [PMID 34079125]; SEC61B (BioGRID) [PMID 32788342, 34079125]; SEC62 (BioGRID) [PMID 34079125]; SLC17A2 (IntAct/BioGRID) [PMID 28514442, 33961781]; SLC22A13 (IntAct/BioGRID) [PMID 28514442, 33961781]; SLC22A15 (BioGRID) [PMID 33961781]; SLFN11 (BioGRID) [PMID 33536335]; SQSTM1 (BioGRID) [PMID 33545068]; SSR1 (BioGRID) [PMID 34079125].
CCPG1 interacts with SYNE3 (BioGRID) [PMID 34079125]; TGOLN2 (BioGRID) [PMID 35696571]; TMCO6 (BioGRID) [PMID 26186194]; TMED3 (IntAct/BioGRID) [PMID 26186194, 28514442, 33961781]; TMED6 (IntAct/BioGRID) [PMID 28514442]; TMEM106A (BioGRID) [PMID 33961781]; TMEM106B (BioGRID) [PMID 33545068]; TMPRSS13 (BioGRID) [PMID 33961781]; TMT1A (BioGRID) [PMID 34079125]; TNFSF14 (BioGRID) [PMID 33961781]; ZACN (IntAct/BioGRID) [PMID 26186194, 28514442, 33961781].